Organism: Homo sapiens
Source: DisGeNET, all sources
Class: Disease or Syndrome

Score 0.1 to 0.3 (3):
BCL2, MDM2, HBB

Score below 0.1, mostly text-mined (19):
PDE5A, NOS3, KL, ADRA1A, ADRA2B, BRS3, EDNRA, G6PD, GLA, GPR42, NOS1, PRKCD, SLC4A1, SSTR4, TGFB1, LPAR2, CXCR6, ACKR3, OR2AG1

Disease: Priapism
UMLS: C0033117
